Organism: Homo sapiens
Source: Harmonizome dataset HPO Gene-Disease Associations
Set type: phenotype
Association: gene-phenotype associations by mapping disease genes to disease phenotypes
Measurement: association by data aggregation

Genes (56):
- ADAMTSL2 (ADAMTS like 2)
- ALG3 (ALG3 alpha-1,3- mannosyltransferase)
- ALOX12B (arachidonate 12-lipoxygenase, 12R type)
- ARHGAP31 (Rho GTPase activating protein 31)
- BAZ1B (bromodomain adjacent to zinc finger domain 1B)
- BMPER (BMP binding endothelial regulator)
- CDIN1 (CDAN1 interacting nuclease 1)
- CLIP2 (CAP-Gly domain containing linker protein 2)
- COL11A1 (collagen type XI alpha 1 chain)
- CPT2 (carnitine palmitoyltransferase 2)
- DOCK6 (dedicator of cytokinesis 6)
- ELN (elastin)
- EOGT (EGF domain specific O-linked N-acetylglucosamine transferase)
- EVC (EvC ciliary complex subunit 1)
- EVC2 (EvC ciliary complex subunit 2)
- EZH2 (enhancer of zeste 2 polycomb repressive complex 2 subunit)
- FGFR1 (fibroblast growth factor receptor 1)
- FGFR2 (fibroblast growth factor receptor 2)
- FTO (FTO alpha-ketoglutarate dependent dioxygenase)
- GDF5 (growth differentiation factor 5)
- GJB2 (gap junction protein beta 2)
- GJB6 (gap junction protein beta 6)
- GPC3 (glypican 3)
- GTF2I (general transcription factor IIi)
- GTF2IRD1 (GTF2I repeat domain containing 1)
- HRAS (HRas proto-oncogene, GTPase)
- LBR (lamin B receptor)
- LIG4 (DNA ligase 4)
- LIMK1 (LIM domain kinase 1)
- LMNA (lamin A/C)
- LMX1B (LIM homeobox transcription factor 1 beta)
- MPLKIP (M-phase specific PLK1 interacting protein)
- MSX1 (msh homeobox 1)
- NECTIN4 (nectin cell adhesion molecule 4)
- NOP10 (NOP10 ribonucleoprotein)
- NSD1 (nuclear receptor binding SET domain protein 1)
- NSUN2 (NOP2/Sun RNA methyltransferase 2)
- OFD1 (OFD1 centriole and centriolar satellite protein)
- PIGA (phosphatidylinositol glycan anchor biosynthesis class A)
- PIGV (phosphatidylinositol glycan anchor biosynthesis class V)
- POC1A (POC1 centriolar protein A)
- RFC2 (replication factor C subunit 2)
- RIPK4 (receptor interacting serine/threonine kinase 4)
- SHANK3 (SH3 and multiple ankyrin repeat domains 3)
- SHOC2 (SHOC2 leucine rich repeat scaffold protein)
- SLC35D1 (solute carrier family 35 member D1)
- STAMBP (STAM binding protein)
- TBL2 (transducin beta like 2)
- TBX3 (T-box transcription factor 3)
- TBX4 (T-box transcription factor 4)
- TCTN3 (tectonic family member 3)
- TFAP2A (transcription factor AP-2 alpha)
- TP63 (tumor protein p63)
- WNT10A (Wnt family member 10A)
- WNT7A (Wnt family member 7A)
- ZMPSTE24 (zinc metallopeptidase STE24)

Gene list: small nail
A nail that is diminished in length and width, i.e., underdeveloped nail. (Human Phenotype Ontology, HP_0001792)
Link: http://compbio.charite.de/hpoweb/showterm?id=HP:0001792
